Set: Molluscum contagiosum virus subtype 1 MC013L (gene: MC013L)
Species: Homo sapiens
Database: Enrichr library Virus-Host PPI P-HIPSTer 2020
Set type: human proteins that interact, or are predicted to interact, with a virus or viral protein
Resource: http://phipster.org/

Genes (131):
- DNAJB12 (DnaJ heat shock protein family (Hsp40) member B12)
- BPTF (bromodomain PHD finger transcription factor)
- CUL1 (cullin 1)
- H2AC14 (H2A clustered histone 14)
- ESR1 (estrogen receptor 1)
- ZMYND8 (zinc finger MYND-type containing 8)
- MAX (MYC associated transcriptional regulator X)
- RBL1 (RB transcriptional corepressor like 1)
- BRD8 (bromodomain containing 8)
- DAXX (death domain associated protein)
- GRB2 (growth factor receptor bound protein 2)
- SUMO2 (small ubiquitin like modifier 2)
- H2AC6 (H2A clustered histone 6)
- APC (APC regulator of Wnt signaling pathway)
- YWHAB (tyrosine 3-monooxygenase/tryptophan 5-monooxygenase activation protein beta)
- DNAJB1 (DnaJ heat shock protein family (Hsp40) member B1)
- HSP90AA1 (heat shock protein 90 alpha family class A member 1)
- HSPA9 (heat shock protein family A (Hsp70) member 9)
- TRIM28 (tripartite motif containing 28)
- HYOU1 (hypoxia up-regulated 1)
- H2AZ2 (H2A.Z variant histone 2)
- PIK3R2 (phosphoinositide-3-kinase regulatory subunit 2)
- SFN (stratifin)
- PLEC (plectin)
- NEDD8 (NEDD8 ubiquitin like modifier)
- LHX4 (LIM homeobox 4)
- TP53 (tumor protein p53)
- DNAJA1 (DnaJ heat shock protein family (Hsp40) member A1)
- NKX2-4 (NK2 homeobox 4)
- CTNNB1 (catenin beta 1)
- H2AX (H2A.X variant histone)
- FASLG (Fas ligand)
- DNAJB5 (DnaJ heat shock protein family (Hsp40) member B5)
- DNAJA2 (DnaJ heat shock protein family (Hsp40) member A2)
- DNAJC12 (DnaJ heat shock protein family (Hsp40) member C12)
- PIK3R1 (phosphoinositide-3-kinase regulatory subunit 1)
- YWHAQ (tyrosine 3-monooxygenase/tryptophan 5-monooxygenase activation protein theta)
- POU2F1 (POU class 2 homeobox 1)
- H2AC20 (H2A clustered histone 20)
- FN1 (fibronectin 1)
- DNAJB6 (DnaJ heat shock protein family (Hsp40) member B6)
- DNAJC14 (DnaJ heat shock protein family (Hsp40) member C14)
- TLN1 (talin 1)
- MACF1 (microtubule actin crosslinking factor 1)
- DNAJA4 (DnaJ heat shock protein family (Hsp40) member A4)
- NUB1 (negative regulator of ubiquitin like proteins 1)
- UBC (ubiquitin C)
- DNAJB11 (DnaJ heat shock protein family (Hsp40) member B11)
- MIXL1 (Mix paired-like homeobox)
- MEIS3P2 (Meis homeobox 3 pseudogene 2)
- CUL3 (cullin 3)
- DNAJC1 (DnaJ heat shock protein family (Hsp40) member C1)
- EGFR (epidermal growth factor receptor)
- CHERP (calcium homeostasis endoplasmic reticulum protein)
- STAT3 (signal transducer and activator of transcription 3)
- H2BC21 (H2B clustered histone 21)
- H3-4 (H3.4 histone, cluster member)
- SGTA (small glutamine rich tetratricopeptide repeat co-chaperone alpha)
- ATM (ATM serine/threonine kinase)
- TEX14 (testis expressed 14, intercellular bridge forming factor)
- IGSF8 (immunoglobulin superfamily member 8)
- YWHAE (tyrosine 3-monooxygenase/tryptophan 5-monooxygenase activation protein epsilon)
- H4C1 (H4 clustered histone 1)
- MACROH2A1 (macroH2A.1 histone)
- PAICS (phosphoribosylaminoimidazole carboxylase and phosphoribosylaminoimidazolesuccinocarboxamide synthase)
- YWHAZ (tyrosine 3-monooxygenase/tryptophan 5-monooxygenase activation protein zeta)
- STAT1 (signal transducer and activator of transcription 1)
- H2AC18 (H2A clustered histone 18)
- ISG15 (ISG15 ubiquitin like modifier)
- CDC23 (cell division cycle 23)
- EZR (ezrin)
- BAZ1A (bromodomain adjacent to zinc finger domain 1A)
- DNAJB13 (DnaJ heat shock protein family (Hsp40) member B13)
- DNAJC19 (DnaJ heat shock protein family (Hsp40) member C19)
- DNAJB4 (DnaJ heat shock protein family (Hsp40) member B4)
- CD8B (CD8 subunit beta)
- RNF31 (ring finger protein 31)
- BAG3 (BAG cochaperone 3)
- RB1 (RB transcriptional corepressor 1)
- APP (amyloid beta precursor protein)
- CDK2 (cyclin dependent kinase 2)
- YWHAH (tyrosine 3-monooxygenase/tryptophan 5-monooxygenase activation protein eta)
- DNAJB9 (DnaJ heat shock protein family (Hsp40) member B9)
- HSCB (HscB mitochondrial iron-sulfur cluster cochaperone)
- SMARCA4 (SWI/SNF related BAF chromatin remodeling complex subunit ATPase 4)
- UBD (ubiquitin like modifier D)
- H2AC4 (H2A clustered histone 4)
- LILRB2 (leukocyte immunoglobulin like receptor B2)
- H3C1 (H3 clustered histone 1)
- HSPA5 (heat shock protein family A (Hsp70) member 5)
- SRPK2 (SRSF protein kinase 2)
- YWHAG (tyrosine 3-monooxygenase/tryptophan 5-monooxygenase activation protein gamma)
- HSP90AB1 (heat shock protein 90 alpha family class B member 1)
- TRGV3 (T cell receptor gamma variable 3)
- PSTPIP1 (proline-serine-threonine phosphatase interacting protein 1)
- PEX5 (peroxisomal biogenesis factor 5)
- DNAJA3 (DnaJ heat shock protein family (Hsp40) member A3)
- HSPA8 (heat shock protein family A (Hsp70) member 8)
- DNAJC30 (DnaJ heat shock protein family (Hsp40) member C30)
- DNAJB8 (DnaJ heat shock protein family (Hsp40) member B8)
- VCAM1 (vascular cell adhesion molecule 1)
- H2AC11 (H2A clustered histone 11)
- P08107
- CD8A (CD8 subunit alpha)
- B2M (beta-2-microglobulin)
- SRC (SRC proto-oncogene, non-receptor tyrosine kinase)
- SPTA1 (spectrin alpha, erythrocytic 1)
- BRCA1 (BRCA1 DNA repair associated)
- HSPA4 (heat shock protein family A (Hsp70) member 4)
- DNAJC27 (DnaJ heat shock protein family (Hsp40) member C27)
- EP300 (EP300 lysine acetyltransferase)
- VHL (von Hippel-Lindau tumor suppressor)
- GLRA1 (glycine receptor alpha 1)
- STMN4 (stathmin 4)
- DST (dystonin)
- RAD23B (RAD23 nucleotide excision repair protein B)
- PRPF6 (pre-mRNA processing factor 6)
- MSN (moesin)
- H2AC7 (H2A clustered histone 7)
- DNAJC8 (DnaJ heat shock protein family (Hsp40) member C8)
- DNAJC15 (DnaJ heat shock protein family (Hsp40) member C15)
- OTP (orthopedia homeobox)
- STK25 (serine/threonine kinase 25)
- HOXD1 (homeobox D1)
- SPTAN1 (spectrin alpha, non-erythrocytic 1)
- DNAJC18 (DnaJ heat shock protein family (Hsp40) member C18)
- TNNI2 (troponin I2, fast skeletal type)
- ABL1 (ABL proto-oncogene 1, non-receptor tyrosine kinase)
- VARS1 (valyl-tRNA synthetase 1)
- ARGFX (arginine-fifty homeobox)
- PDIA6 (protein disulfide isomerase family A member 6)
